# HYMECROMONE METHYL ETHER

Organism: Homo sapiens
Source: Probes & Drugs

Targets (4):
- HPGD (15-hydroxyprostaglandin dehydrogenase): biochemical pActivity 4.85
- HSD17B10 (hydroxysteroid 17-beta dehydrogenase 10): biochemical pActivity 4.5
- ALDH1A1 (aldehyde dehydrogenase 1 family member A1): biochemical pActivity 4.55
- KDM4E (lysine demethylase 4E): biochemical pActivity 4.6
